Organism: Mus musculus
Source: miEAA, TransmiR Transcription factors precursor

microRNAs (8):
- mmu-mir-12181
- mmu-mir-147
- mmu-mir-3073b
- mmu-mir-5112
- mmu-mir-6236
- mmu-mir-688
- mmu-mir-7019
- mmu-mir-8093

microRNA set: Jmjd6
